Organism: Homo sapiens
Source: Enrichr library ARCHS4 TFs Coexp
Set type: genes whose expression correlates most with the named gene across public RNA-seq samples
Resource: http://amp.pharm.mssm.edu/archs4

Genes (299):
ABCF1, ABCF2, AC007881.4, AC068657.2, AC073900.4, AC093162.5, AC105402.2, ACIN1, AKAP17A, AL022397.1, ALDH7A1P1, ALPK1, ANKRD11, ARGFX, ARHGAP30, ARHGAP4, ARHGAP45, ARHGEF1, ARL4D, ATG2A, ATP13A1, ATP1B3P1, ATP5PBP7, ATP6V0CP3, AURKC,
BAZ2A, BECN2, BIK, BRD1, BRD2, BRDT, BTG1, BTN1A1, BZW1P2, C1DP2, CBX4, CCDC86, CCDC88B, CCDC88C, CCNE1, CDK11B, CDK12, CEP104, CEP85, CH507-9B2.5, CHD2, CLASRP, CLK2, CSRNP1, CTB-133G6.1,
CTB-25J19.1, CTD-2207O23.3, CYLD, CYP1B1, CYTH1, CYTIP, DAP3, DAP3P1, DAZAP1, DDA1, DDX23, DDX39A, DDX6, DENND4B, DIDO1, DMAC1P1, DOCK2, DOCK8, DPPA3, DPPA3P2, DPRX, DRG1, DUSP16, DUXA, DUXB,
E4F1, EEF1DP4, EIF3IP1, ELL, EML3, ESS2, EWSR1, FAM133B, FAM151A, FAM53C, FANCE, FBRSL1, FERRY3, FMNL1, FNBP1, FNBP4, FOXR1, FRAT2, FZD10, GAK, GATAD2A, GIP, GPATCH4, GPR85, GRK2,
GTPBP1, H3P12, HCFC1, HNRNPA1P70, HNRNPA3P9, HNRNPAB, HNRNPCL1, HNRNPCL2, HNRNPCL3, HNRNPCL4, HNRNPD, HNRNPL, IKZF3, ILF3, ING2, IRX3, JUNB, KDM2A, KDM5A, KHDC1L, KHDC1P1, KHDC3L, KLF17, KLHL18, KLRC4,
KMT2B, KRR1P1, LCP2, LEUTX, LRCH4, LSM11, LTA, LTB4R, LUC7L, LYAR, MAP3K14, MBD3L2, MBD3L3, MCL1, MED1, MED26, MEF2D, MFSD2A, MTND2P38, MYO1G, MYO9B, NANOGNB, NCAPD3, NFATC2IP, NLRC3,
NLRC5, NOL9, NUP153, NUP210, NUP50, NXF1, P2RY10, PABPC1, PARP8, PDCD2L, PEBP1P3, PGS1, PHF12, PHKA2, PIK3CD, PIM1, POGK, POM121C, PPAN-P2RY11, PPP1R16B, PPP4R3A, PPP6R1, PRAMEF11, PRAMEF12, PRAMEF14,
PRAMEF15, PRAMEF17, PRAMEF18, PRAMEF19, PRAMEF20, PRAMEF22, PRAMEF25, PRAMEF26, PRAMEF27, PRAMEF4, PRAMEF5, PRAMEF6, PRAMEF8, PRAMEF9, PRKD2, PRRC2C, PSD4, RASAL3, RASGRP2, RBBP6, RBM33, RCAN3, RELT, RFTN2, RHOXF2B,
RIC1, RNF44, RP11-1094M14.8, RP11-1137G4.4, RP11-1217F2.1, RP11-175E9.2, RP11-177A2.5, RP11-257K9.8, RP11-278J20.2, RP11-341D18.2, RP11-402P6.15, RP11-419N10.5, RP11-432M8.17, RP11-437B10.1, RP11-467H10.1, RP11-536C10.1, RP11-554D14.4, RP11-573G6.2, RP11-578F21.6, RP11-586E1.1, RP11-603B24.2, RP11-613F22.6, RP11-88I21.1, RP11-941H19.2, RPL12P20,
RPS15A, RPS23P9, RUNX3, SAFB2, SAP25, SEMA4D, SEPTIN7P3, SETD1A, SETD1B, SF1, SFPQ, SFSWAP, SKOR2, SLA, SLC25A6P2, SLC6A5, SMG1P2, SNAI1P1, SNUPN, SOX15, SPDYE6, SPMIP9, SRP72, SRRT, SRSF2,
TADA2B, TAGAP, TAS1R1, TEX19, TGM7, TMC6, TMC8, TPRX1, TPRX2, TRAPPC10, TRAT1, TRIM53AP, TRIM60, TRIM75, TTC13, TUBGCP6, TYK2, UBALD2, UBP1, UBTF, UBXN4, USP36, USP43, UTP3, VN2R19P,
VNN3P, WDR44, WDR45, WDR53, WDR82, WHAMM, XRCC5, YRDC, ZBTB24, ZIM3, ZNF233, ZNF276, ZNF280A, ZNF296, ZNF318, ZNF394, ZNF592, ZNF668, ZNF679, ZNF723, ZNF735, ZNF81, ZSCAN4, ZSCAN5B

Gene set: AKAP8 human tf ARCHS4 coexpression
